Set: PMC2527015-1471-2407-8-229-S1.xls-4h Up sig-Gene Symbol
Species: Homo sapiens
Database: Enrichr library Rummagene signatures
Study: PMC2527015
Set type: gene sets mined from supplementary tables of open-access papers
Resource: https://rummagene.com/

Labelled up (202):
ABHD3, ABHD4, ABL2, ADM, AKIRIN2, AKR1C1, AKR1C2, AKR1C3, AKR1C4, ARG2, ARL14, ARL5B, ASNS, ATF3, AVPI1, BACH1, BAG3, BAMBI, BANP, BCL6, CASP4, CASP5, CCN2, CCNL1, CD55,
CDKL3, CDKN1A, CEBPB, CFAP53, CKS2, CLK1, CLU, CREM, CRYAB, CSGALNACT2, CSRNP1, CTH, CYLD, CYP1A1, CYP1B1, CYTH1, DDIT3, DEDD2, DNAJA1, DNAJA4, DNAJB1, DNAJB4, DNAJB6, DNAJB9, DUSP1,
DUSP5, DUSP6, E2F7, EID3, EIF1, EIF2AK3, EPC1, EREG, ERRFI1, FAM107B, FAM43A, FBXO30, FEM1C, FOSB, FTH1, GABARAPL1, GABARAPL3, GADD45B, GCLC, GCLM, GDF15, GEM, GLS, GULP1, H2BC5,
H3-3A, H3-5, HAPSTR1, HBEGF, HBP1, HDAC9, HECW2, HMOX1, HRG, HRH1, HSPA13, HSPA1A, HSPA1L, HSPB8, HSPD1, HSPH1, IER2, IER5, IFIT2, IL24, IL6R, IL7R, INHBA, INSIG1, IRS2,
ITPRIP, JMJD1C, JMJD6, JUN, KBTBD8, KHDC4, KLHL21, KLHL24, LATS2, LRIF1, LRRFIP2, LYSMD3, MAFF, MAFG, MAP1LC3B, MAP1LC3B2, MEF2D, MKKS, MMP1, MMP10, MMP3, MXD1, NAP1L2, NEDD4L, NQO1,
NR4A2, NR4A3, NRIP3, OGA, OSER1, OSGIN1, PCF11, PHLDA1, PIGA, PLAUR, PLCXD2, PLEKHF1, PLEKHM1, PLK2, PLPP3, PMAIP1, PPIF, PPM1D, PPP1R10, PPP1R15A, PTGR1, PTGS2, RASD1, RBBP6, RGCC,
RHOB, RIT1, RMC1, RND3, RNF39, RNMT, SAT1, SCAF8, SELENOK, SELPLG, SERTAD1, SESN2, SGK1, SLC19A2, SLC6A6, SLC7A11, SNIP1, SNX16, SOCS3, SPP1, SPRY4, SQSTM1, SRSF3, SRXN1, STC2,
STK40, STX3, TICAM2, TIPARP, TM4SF1, TNFSF9, TRIB1, TRIB3, TSC22D1, TSPYL2, TXNRD1, UBE2D3, UGDH, USP53, VEGFA, XBP1, YTHDC1, ZBTB21, ZBTB43, ZBTB5, ZC3H12C, ZFAND2A, ZFAND5, ZFP36, ZNF394,
ZNF473, ZSWIM6
